Organism: Danio rerio
Source: Alliance of Genome Resources disease annotations
Evidence codes: IEA electronic annotation

Associated genes (36):
- brdt (bromodomain testis associated): implicated via orthology, IEA based on BRDT (Hsa) | marker via orthology, IEA based on BRDT (Hsa)
- bscl2 (BSCL2 lipid droplet biogenesis associated, seipin): implicated via orthology, IEA based on Bscl2 (Rno)
- bscl2l (BSCL2 lipid droplet biogenesis associated, seipin, like): implicated via orthology, IEA based on Bscl2 (Rno)
- cdc34a (cell division cycle 34, ubiquitin conjugating enzyme a): implicated via orthology, IEA based on CDC34 (Sce)
- cdc34b (cell division cycle 34, ubiquitin conjugating enzyme b): implicated via orthology, IEA based on CDC34 (Sce)
- cdc42bpaa (CDC42 binding protein kinase alpha (DMPK-like) a): implicated via orthology, IEA based on gek (Dme)
- cdc42bpab (CDC42 binding protein kinase alpha (DMPK-like) b): implicated via orthology, IEA based on gek (Dme)
- cdc42bpb (CDC42 binding protein kinase beta (DMPK-like)): implicated via orthology, IEA based on gek (Dme)
- cldn2 (claudin 2): implicated via orthology, IEA based on CLDN2 (Hsa)
- dmrt2a (doublesex and mab-3 related transcription factor 2a): implicated via orthology, IEA based on dmrt11E (Dme)
- dmrt2b (doublesex and mab-3 related transcription factor 2b): implicated via orthology, IEA based on dmrt11E (Dme)
- ercc1 (ERCC excision repair 1, endonuclease non-catalytic subunit): implicated via orthology, IEA based on ERCC1 (Hsa)
- esrra (estrogen related receptor alpha): implicated via orthology, IEA based on ERR (Dme)
- esrrb (estrogen related receptor beta): implicated via orthology, IEA based on ERR (Dme)
- esrrd (estrogen-related receptor delta): implicated via orthology, IEA based on ERR (Dme)
- esrrga (estrogen related receptor gamma a): implicated via orthology, IEA based on ERR (Dme)
- gopc (golgi associated PDZ and coiled-coil motif containing): implicated via orthology, IEA based on Gopc (Mmu)
- ndst1a (N-deacetylase/N-sulfotransferase (heparan glucosaminyl) 1a): implicated via orthology, IEA based on sfl (Dme)
- ndst1b (N-deacetylase/N-sulfotransferase (heparan glucosaminyl) 1b): implicated via orthology, IEA based on sfl (Dme)
- ndst2a (N-deacetylase/N-sulfotransferase (heparan glucosaminyl) 2a): implicated via orthology, IEA based on sfl (Dme)
- ndst2b (N-deacetylase/N-sulfotransferase (heparan glucosaminyl) 2b): implicated via orthology, IEA based on sfl (Dme)
- ptprdb (protein tyrosine phosphatase receptor type Db): implicated via orthology, IEA based on Lar (Dme)
- ptprfa (protein tyrosine phosphatase receptor type Fa): implicated via orthology, IEA based on Lar (Dme)
- ptprfb (protein tyrosine phosphatase receptor type Fb): implicated via orthology, IEA based on Lar (Dme)
- ptprsa (protein tyrosine phosphatase receptor type Sa): implicated via orthology, IEA based on Lar (Dme)
- ptprsb (protein tyrosine phosphatase receptor type Sb): implicated via orthology, IEA based on Lar (Dme)
- rbbp4 (retinoblastoma binding protein 4): implicated via orthology, IEA based on Caf1-55 (Dme)
- rbbp7 (RB binding protein 7, chromatin remodeling factor): implicated via orthology, IEA based on Caf1-55 (Dme), RBBP7 (Hsa)
- scaper (S-phase cyclin A-associated protein in the ER): implicated via orthology, IEA based on ssp3 (Dme)
- sycp3 (synaptonemal complex protein 3): implicated via orthology, IEA based on Sycp3 (Mmu)
- tdrkh (tudor and KH domain containing): implicated via orthology, IEA based on papi (Dme)
- ube2g1a (ubiquitin-conjugating enzyme E2G 1a (UBC7 homolog, yeast)): implicated via orthology, IEA based on CDC34 (Sce)
- ube2g1b (ubiquitin-conjugating enzyme E2G 1b (UBC7 homolog, yeast)): implicated via orthology, IEA based on CDC34 (Sce)
- ube2r2 (ubiquitin-conjugating enzyme E2R 2): implicated via orthology, IEA based on CDC34 (Sce)
- yipf5 (Yip1 domain family, member 5): implicated via orthology, IEA based on Yip1d1 (Dme)
- zgc:123321 (zgc:123321): implicated via orthology, IEA based on Yip1d1 (Dme)

Further genes annotated to more specific terms (14):
adgrg2a, cftr, m1ap, meiob, rnf212, si:ch211-199g17.9, srsf6a, srsf6b, stag3, terb1, terb2, tex11, tex14, xrcc2

Disease: azoospermia
A male infertility disease characterized by the absence of any measurable level of sperm in semen.
Identifier: DOID:14227
Parent terms: is a male infertility
Child terms with annotated genes: spermatogenic failure 3 (2); spermatogenic failure 15 (1); spermatogenic failure 4 (1); spermatogenic failure 22 (1); spermatogenic failure 23 (1); X-linked spermatogenic failure 2 (1); congenital bilateral absence of vas deferens (2); spermatogenic failure 48 (1); spermatogenic failure 50 (1); spermatogenic failure 61 (1); spermatogenic failure 62 (1); spermatogenic failure 60 (1); spermatogenic failure 59 (1)
